# regulation of extrinsic apoptotic signaling pathway in absence of ligand

Organism: Rattus norvegicus
Source: Gene Ontology annotations
Aspect: biological process
Evidence codes: ISO sequence orthology

Any process that modulates the frequency, rate or extent of extrinsic apoptotic signaling pathway in absence of ligand.

Genes annotated directly (1):
- Fgfr1 (Fibroblast growth factor receptor 1): acts upstream of or within, ISO

Further genes annotated to more specific terms (46):
Csf2, Bcl2, Ctnna1, Unc5b, Prdx2, Snai2, Ppp1ca, Tgfb2, Stradb, Pf4, Gata1, Agap2, Gfral, Dapk3, Inhba, Htra2, Tnf, Bcl2l10, Cx3cr1, Ripk1, Nf1, Hspa1a, Gdnf, Srpx, Bax,
Ppp2r1a, Il1b, Cx3cl1, Nrg1, Fyn, Gas1, Jak3, Ppp2r1b, Col2a1, Klf4, Eya1, Fgf10, Ret, Mcl1, Hspa1b, Mapk7, Sgk3, Tert, Wwox, Map2k5, Il7

Identifier: GO:2001239
Synonyms: regulation of extrinsic apoptotic signalling pathway in absence of ligand
Parent terms: is a regulation of extrinsic apoptotic signaling pathway
Regulates: regulates extrinsic apoptotic signaling pathway in absence of ligand
Child terms with annotated genes: negative regulation of extrinsic apoptotic signaling pathway in absence of ligand (33); positive regulation of extrinsic apoptotic signaling pathway in absence of ligand (15)
